# ADCK5 (aarF domain containing kinase 5)

Organism: Homo sapiens
Source: KEA3, mentha library
Content: binding partners from mentha

Interacting proteins (12):
ADCK5, C1QBP, CHCHD2, FUS, HOGA1, HSPA6, IMMT, NOTCH2NLA, PMPCB, RHOD, STOML2, TNS2
